Set: non-hodgkin lymphoma cell line
Species: Homo sapiens
Database: Harmonizome dataset TISSUES Text-mining Tissue Protein Expression Evidence Scores
Set type: tissue
Association: protein-tissue associations from automated text-mining of biomedical literature
Measurement: association by text-mining

Genes (301):
CCND1, ZNF280A, NUGGC, SOX11, JADE3, PIK3IP1, SOX12, SREK1, MTOR, RGS13, MOB3B, TBC1D9, BCL2L1, AKT1, PMAIP1, CD5, SETMAR, TP53, HDGFL3, BTK, CADM1, PHLPP2, HOXC12, CDK4, ATM,
GPR61, CD19, CASP3, BAX, KLRK1, SFMBT2, CDKN1A, XPO1, CD74, ABCA6, MDM2, MAP3K14, MIR96, EIF4EBP1, ROR1, BCL2L11, PARP1, DLEU2L, PRMT5, CD40, CDK9, BIK, CKS1B, STAT3, CD40LG,
HRK, CASP9, HAVCR2, IGKV1D-42, ERAP2, EIF4E, SUZ12, GLIS2, KIR3DL3, IGF2BP3, CDK6, SEMG1, CDKN2A, CCND2, CERS6, ANXA5, LOXL3, SOX4, IRF4, CD37, TNFRSF13C, HDAC9, NGDN, TNFSF10, SMC1A,
HOXD8, LOXL4, GDF1, CDK7, SYK, GZMA, MLF1, CCND3, RCC1, LYN, GPX7, SKP1, SGPL1, NCF2, NCR1, MICA, FAF1, ZNF804A, NCOR2, ATG3, BIRC3, MAP6, NEBL, TNFSF13B, BCL2,
AICDA, H1-3, HLA-DRB4, RXRG, ITGAL, PRF1, GLRA1, HNRNPL, RALB, AK5, IL21, PRKDC, MIR17, PTEN, PIK3CA, GDF7, XIAP, NCAM1, BNIP3L, CYFIP2, NCF1C, NSD2, LHX9, ARHGAP32, ATP5F1B,
BACH2, RB1, HLA-C, ABCE1, TEAD2, HOXD10, CD70, FASLG, CD38, DUSP5, IMPDH2, NCF1, ALOX5, SERPINB9, MDM4, MIR183, AIFM1, TPX2, IL22RA1, FUT4, HLA-G, NT5C2, HDAC8, CDC37, GZMK,
IL2, BRCA2, ING1, CENPF, KMT2B, CCNH, PIK3R1, MAP4, NR2F1, HOXA11, CXCR5, RBL2, ADSS2, HRAS, FZD2, STAT4, DVL2, NCF4, ALDOC, YY1, HIC1, CDKN2C, BMI1, UHRF1, CD27,
CNR1, EZH2, SRC, RPS6KB1, RING1, BIRC5, WNT3, PIM2, TNF, PIGF, HSPA4, MTAP, LONP1, CD8B, SORL1, CXCL13, LOXL2, NFKBIA, RASGRP1, BCR, HOXA5, CHEK2, SLC29A2, PRAME, MCM8,
SP100, RRM2, PCDH8, RPS6, FOXC1, EGR1, HMGB2, CIITA, PTF1A, HOXB7, SDC2, EN2, ATOH1, WNT2, CD58, ITGA3, HLA-DRB1, DNAJB1, HCN4, SDC4, PEBP1, GZMB, HCN1, RASA1, GJD2,
GRIA2, PAX7, RALA, AQP5, CD2AP, GRIA4, HAVCR1, LYZ, RAG1, BIRC2, TCF3, CASQ1, CD226, CASQ2, EVPL, RAG2, KIR2DL3, GNLY, NOD1, CASP7, APAF1, DIABLO, HLA-E, CTRL, ITGB1,
IRF6, ICAM2, IL13, ITGA5, CD80, HPRT1, PAX6, NLRP3, NR3C1, MGAT5, CD24, ICAM1, CD86, KLRC1, CALM2, TLR1, CALM3, CALM1, CD22, ICAM3, IL15, CD59, ABL1, BCL6, NOD2,
ACP3, MMP2, PRDM1, LOXL1, SULT2B1, ACVR1, NOTCH1, LTB, NHERF2, SMAD2, DBN1, NT5E, MKI67, MAP2, FLOT1, HSP90AA1, TBX21, RELA, ROBO1, UBR5, CAV1, PYGB, IGH, PYGL, PYGM,
SEBOX
